esophagus mesentery
Mus musculus, Alliance of Genome Resources curated wild-type expression

Identifier: EMAPA:16836
Parent terms: part of esophagus
Child terms with annotated genes: dorsal meso-esophagus (1)
Aspect: anatomical structure

Genes expressed here (7):
- Cd55b (CD55 molecule, decay accelerating factor for complement B): (TS23, RNA in situ) PMID:21267068
- Myf6 (myogenic factor 6): (TS26, RNA in situ) PMID:10974667
- Nell2 (NEL-like 2): (TS23, RNA in situ) PMID:21267068
- Cyp26a1 (cytochrome P450, family 26, subfamily a, polypeptide 1): (TS20, RNA in situ) PMID:10354487
- Myf5 (myogenic factor 5): (TS26, RNA in situ) PMID:10974667
- Myod1 (myogenic differentiation 1): (TS26, RNA in situ) PMID:10974667
- Myog (myogenin): (TS26, RNA in situ) PMID:10974667

Further genes annotated to more specific terms (1):
- Isl1 (ISL1 transcription factor, LIM/homeodomain)
